cellular response to farnesol
Aspergillus nidulans FGSC A4, Gene Ontology annotations

Any process that results in a change in state or activity of a cell (in terms of movement, secretion, enzyme production, gene expression, etc.) as a result of a farnesol stimulus.

Identifier: GO:0097308
Parent terms: is a cellular response to lipid; is a cellular response to alcohol; is a response to farnesol
Aspect: biological process
Evidence codes: IEP expression pattern; IMP mutant phenotype

Genes annotated directly (38):
- aclA (protein aclA): acts upstream of or within, IEP PMID:22634043
- alcA: acts upstream of or within, IEP PMID:22634043
- AN4259: acts upstream of or within, IEP PMID:22634043
- ANIA_00179 (oxidoreductase, short chain dehydrogenase/reductase family): acts upstream of or within, IEP PMID:22634043
- ANIA_00240 (sedoheptulose-7-phosphate:D-glyceraldehyde-3-phosphate transaldolase TAL1): acts upstream of or within, IEP PMID:22634043
- ANIA_00687 (spermidine synthase): acts upstream of or within, IEP PMID:22634043
- ANIA_00747 (mitochondrial processing peptidase): acts upstream of or within, IEP PMID:22634043
- ANIA_00797 (trifunctional histidinol dehydrogenase/phosphoribosyl-AMP cyclohydrolase/phosphoribosyl-ATP diphosphatase): acts upstream of or within, IEP PMID:22634043
- ANIA_01396 (glycerol-3-phosphate dehydrogenase GUT2): acts upstream of or within, IEP PMID:22634043
- ANIA_02150 (proline--tRNA ligase): acts upstream of or within, IEP PMID:22634043
- ANIA_02846 (protein gpxA): acts upstream of or within, IEP PMID:22634043
- ANIA_04300 (putative NADH-ubiquinone oxidoreductase 21 kDa subunit): acts upstream of or within, IEP PMID:22634043
- ANIA_04616 (protein ssz1): acts upstream of or within, IEP PMID:22634043
- ANIA_05324 (protein dlpA): acts upstream of or within, IEP PMID:22634043; IMP PMID:22634043
- ANIA_05564 (phosphatidyl synthase): acts upstream of or within, IEP PMID:22634043
- ANIA_05999 (carbamoyl-phosphate synthase (glutamine-hydrolyzing) CPA2): acts upstream of or within, IEP PMID:22634043
- ANIA_07208 (uncharacterized protein): acts upstream of or within, IEP PMID:22634043
- ANIA_07590 (SDR family oxidoreductase): acts upstream of or within, IEP PMID:22634043
- ANIA_07594 (GFA family protein): acts upstream of or within, IEP PMID:22634043
- ANIA_08021 (protein vmaA): acts upstream of or within, IEP PMID:22634043
- ANIA_08273 (ubiquinol--cytochrome-c reductase subunit 2): acts upstream of or within, IEP PMID:22634043
- ANIA_10518 (putative pathogenesis associated protein Cap20): acts upstream of or within, IEP PMID:22634043
- ANIA_10594 (sorting nexin-3): acts upstream of or within, IEP PMID:22634043
- aspA (septin aspA): acts upstream of or within, IEP PMID:22634043
- cpcB (guanine nucleotide-binding protein subunit beta): acts upstream of or within, IEP PMID:22634043
- cym1 (pitrilysin family metalloprotease cym1): acts upstream of or within, IEP PMID:22634043
- ded1: acts upstream of or within, IEP PMID:22634043
- enoA: acts upstream of or within, IEP PMID:22634043
- fkbB: acts upstream of or within, IEP PMID:22634043
- gdhA: acts upstream of or within, IEP PMID:22634043
- hsp30: acts upstream of or within, IEP PMID:22634043
- hsp70 (molecular chaperone Hsp70): acts upstream of or within, IEP PMID:22634043
- luA (3-isopropylmalate dehydratase LEU1): acts upstream of or within, IEP PMID:22634043
- nap1 (histone chaperone NAP1): acts upstream of or within, IEP PMID:22634043
- pkfC: acts upstream of or within, IEP PMID:22634043
- tpiA: acts upstream of or within, IEP PMID:22634043
- trpB (tryptophan synthase TRP5): acts upstream of or within, IEP PMID:22634043
- ubaA (E1 ubiquitin-activating protein ubaA): acts upstream of or within, IEP PMID:22634043
